Organism: Homo sapiens
Source: Harmonizome dataset Pathway Commons Protein-Protein Interactions
Set type: interacting protein
Association: protein-protein associations from low-throughput or high-throughput protein-protein interaction data
Measurement: association by data aggregation

Genes (5):
TLE2, PPARA, HMGB1, TLE1, ALX4

Gene list: FOXA3
forkhead box A3. This gene encodes a member of the forkhead class of DNA-binding proteins. These hepatocyte nuclear factors are transcriptional activators for liver-specific transcripts such as albumin and transthyretin, and they also interact with chromatin. Similar family members in mice have roles in the regulation of metabolism and in the differentiation of the pancreas and liver. The crystal structure of a similar protein in rat has been resolved. [provided by RefSeq, Jul 2008] (NCBI Entrez Gene Database, 3171)
Link: http://www.ncbi.nlm.nih.gov/gene/3171
